Organism: Homo sapiens
Source: Harmonizome
Gene-disease associations curated from genetic association studies

## aggressive periodontitis; alveolar bone loss; periodontitis; periodontitis, juvenile
disease cluster belonging to disease group infection (Genetic Association Database)
Genes: VDR

## arrhythmias, cardiac; heart arrest; long qt syndrome; syncope
disease cluster belonging to disease group cardiovascular (Genetic Association Database)
Genes: KCNH2, KCNQ1

## heart failure, diastolic; inflammation; kidney failure, chronic
disease cluster belonging to disease group cardiovascular (Genetic Association Database)
Genes: IL10

## adaptability trait
disease cluster belonging to disease group unknown (Genetic Association Database)
Genes: DRD4

## erythrocyte band 4.2 deficiency.
disease cluster belonging to disease group other (Genetic Association Database)
Genes: EPB42

## spinal muscular atrophy phenotype
disease cluster belonging to disease group other (Genetic Association Database)
Genes: HEXA

## drug toxicity; hematologic neoplasms; radiation injuries
disease cluster belonging to disease group cancer (Genetic Association Database)
Genes: GSTM1, GSTT1

## multiple myeloma; plasmacytoma
disease cluster belonging to disease group cancer (Genetic Association Database)
Genes: IL6

## atherosclerosis, coronary; homocysteine
disease cluster belonging to disease group cardiovascular (Genetic Association Database)
Genes: MTHFR, MTR, MTRR, TCN1

## alzheimer disease; alzheimer's disease; cerebrovascular disorders
disease cluster belonging to disease group neurological (Genetic Association Database)
Genes: APOE

## cardiorespiratory responses to exercise
disease cluster belonging to disease group other (Genetic Association Database)
Genes: AMPD1

## hemochromatosis; joint diseases; rheumatic diseases; rheumatism
disease cluster belonging to disease group hematological (Genetic Association Database)
Genes: HFE

## alpha 1-antitrypsin deficiency; liver failure
disease cluster belonging to disease group hematological (Genetic Association Database)
Genes: MAN1B1

## asthma; disease progression
disease cluster belonging to disease group immune (Genetic Association Database)
Genes: ADRB2

## body mass; leptin
disease cluster belonging to disease group metabolic (Genetic Association Database)
Genes: POMC

## arthritis, rheumatoid; graves disease; hashimoto disease; thyroiditis, autoimmune
disease cluster belonging to disease group immune (Genetic Association Database)
Genes: PTPN22

## behcet syndrome; retinal artery occlusion; retinal vein occlusion
disease cluster belonging to disease group immune (Genetic Association Database)
Genes: F2, F5

## chronic renal failure; hyperhomocysteinemia; kidney failure, chronic
disease cluster belonging to disease group unknown (Genetic Association Database)
Genes: MTHFR

## carcinoma, squamous cell; mouth neoplasms; squamous cell carcinoma; tobacco use disorder
disease cluster belonging to disease group cancer (Genetic Association Database)
Genes: CYP1A1, GSTM1, GSTT1

## cholesterol; diabetes, type 2
disease cluster belonging to disease group metabolic (Genetic Association Database)
Genes: IAPP

## caffeine metabolite ratio
disease cluster belonging to disease group pharmacogenomic (Genetic Association Database)
Genes: CYP1A2

## baroreflex and blood pressure regulation
disease cluster belonging to disease group other (Genetic Association Database)
Genes: KCNMB1

## carcinoma, hepatocellular; hepatitis b, chronic; lcc - liver cell carcinoma; liver neoplasms; precancerous conditions
disease cluster belonging to disease group cancer (Genetic Association Database)
Genes: ESR1

## acute neonatal disease and hyperammonemia
disease cluster belonging to disease group other (Genetic Association Database)
Genes: NAGS

## acute lymphocytic leukemia; precursor cell lymphoblastic leukemia-lymphoma; recurrence
disease cluster belonging to disease group cancer (Genetic Association Database)
Genes: GSTP1, GSTT1

## inflammatory bowel diseases; psoriasis; spondylitis, ankylosing
disease cluster belonging to disease group immune (Genetic Association Database)
Genes: IL23R

## myeloproliferative disorders; thrombocythemia, essential; thrombocythemia, hemorrhagic; thrombosis
disease cluster belonging to disease group unknown (Genetic Association Database)
Genes: JAK2

## down syndrome; micronuclei, chromosome-defective
disease cluster belonging to disease group developmental (Genetic Association Database)
Genes: MTHFR, MTR, RFC1

## hyperoxaluria, primary, type 1
Genes: AGXT

## crohn disease; crohn's disease; gastrointestinal diseases
disease cluster belonging to disease group immune (Genetic Association Database)
Genes: NOD2


Collection: GAD Gene-Disease Associations
